# PD148568

Organism: Homo sapiens
Source: Probes & Drugs

Targets (11):
- RAB9A (RAB9A, member RAS oncogene family): biochemical pActivity 6.5
- KMT2A (lysine methyltransferase 2A): biochemical pActivity 5.55
- MEN1 (menin 1): biochemical pActivity 5.55
- PKM (pyruvate kinase M1/2): biochemical pActivity 4.6
- TSHR (thyroid stimulating hormone receptor): biochemical pActivity 4.8
- TP53 (tumor protein p53): biochemical pActivity 5.65
- FTL (ferritin light chain): biochemical pActivity 4.65
- PHKA2 (phosphorylase kinase regulatory subunit alpha 2): biochemical pActivity 4.85
- NPC1 (NPC intracellular cholesterol transporter 1): biochemical pActivity 6.45
- MAPT (microtubule associated protein tau): biochemical pActivity 5.25
- RORC (RAR related orphan receptor C): biochemical pActivity 5.35
